# Abnormal anatomic location of the heart

Organism: Homo sapiens
Source: Human Phenotype Ontology gene annotations

Developmental defect characterized by an anomalous anatomic location of the heart.

Genes with this phenotype in their diseases (1):
- PIEZO2 (piezo type mechanosensitive ion channel component 2): Marden-Walker syndrome (ORPHA:2461, occasional)

Further genes annotated to more specific terms (156):
ACVR2B, AHI1, ANKS6, ARL13B, ARL2BP, ARL3, ARMC9, B9D1, B9D2, BCOR, BRWD1, CBY1, CC2D2A, CCDC39, CCDC40, CCNO, CDH2, CEP104, CEP120, CEP290, CEP41, CFAP221, CFAP298, CFAP300, CFAP45,
CFAP52, CFAP53, CFAP74, CFC1, CIROP, CIROZ, CLXN, COL18A1, CPLANE1, CRELD1, CSPP1, DAND5, DAW1, DNAAF1, DNAAF11, DNAAF19, DNAAF2, DNAAF3, DNAAF4, DNAAF5, DNAAF6, DNAH1, DNAH11, DNAH5, DNAH7,
DNAH9, DNAI1, DNAI2, DNAJB13, DNAL1, DRC1, DRC2, DRC4, DYNC2LI1, EVC, EVC2, FAAP100, FOXJ1, FRYL, GAS2L2, GATA4, GDF1, GLI1, GON4L, HES7, HYDIN, HYLS1, IFT56, IFT74, INPP5E,
INVS, IRF6, KATNIP, KIAA0586, KIAA0753, LMBRD1, LMNA, LRRC56, LZTFL1, MCIDAS, MEGF8, MKS1, MMP21, MNS1, MSX1, MYRF, NECTIN1, NEK10, NEK8, NME5, NME8, NODAL, NPHP3, ODAD1, ODAD2,
ODAD3, ODAD4, OFD1, OTX2, PACS2, PAK2, PDE6D, PIBF1, PKD1L1, PKD2, PORCN, PQBP1, PRKACA, PRKACB, PRRX1, ROBO1, RPGR, RPGRIP1, RPGRIP1L, RSPH1, RSPH3, RSPH4A, RSPH9, SH2B1, SLC19A2,
SLC38A3, SMAD2, SPAG1, SPEF2, SRCAP, STK36, SUFU, TAF11, TBC1D32, TCTN1, TCTN2, TCTN3, TGDS, TMEM107, TMEM216, TMEM218, TMEM231, TMEM237, TMEM67, TOGARAM1, TP63, TTC12, TTC8, TXNDC15, UBR1,
WT1, ZFX, ZIC3, ZMPSTE24, ZMYND10, ZNF423

Identifier: HP:0004307
Parent terms: is a Abnormal heart morphology
Child terms with annotated genes: Dextrocardia (154); Ectopia cordis (1); Mesocardia (4)
